Gata6 (GATA binding protein 6)
Mus musculus, DoRothEA

Confidence scale: A (highest, curated) to E (lowest, predicted from motifs or co-expression)

Confidence C, positive mode of regulation (53):
Phldb2, Ptk2b, Mylk, Pkib, Prdm16, Krt18, Rbm47, Atp2b1, Lmcd1, Nr5a2, Syne2, Sh3rf2, Pde4d, Abcc5, Pkdcc, Bhlhe40, Cux1, Mef2c, Barx2, Bmpr1b, Sox6, Bcar3, Cyp17a1, Mid1, Slc15a2,
Galnt2, Pcsk5, Arhgap42, Rgs3, Bcas3, Sptb, Sh3kbp1, Septin9, Stard13, Ate1, Svil, Plekha7, Plcb4, Tbc1d1, Syne1, Clic5, Flnb, Zfp36l1, Sipa1l2, Galnt2l, Filip1l, Dlc1, Krt8, Sema6a, Dpysl2,
Apoa1, Mical2, Cep128
